Organism: Sus scrofa
Source: Gene Ontology annotations
Aspect: molecular function
Evidence codes: IEA electronic annotation

Genes annotated directly (2):
- MAN2A1: enables, IEA
- MAN2A2: enables, IEA

Further genes annotated to more specific terms (14):
EDEM1, EDEM2, EDEM3, LOC110258087, MAN1A1, MAN1A2, MAN1B1, MAN1C1, MAN2B1, MAN2B2, MAN2C1, MANBA, MANEA, MANEAL

GO term: mannosidase activity
Catalysis of the hydrolysis of mannosyl compounds, substances containing a group derived from a cyclic form of mannose or a mannose derivative.
Identifier: GO:0015923
Parent terms: is a hydrolase activity, hydrolyzing O-glycosyl compounds
Child terms with annotated genes: alpha-mannosidase activity (15); beta-mannosidase activity (1)
